endoplasmic reticulum
Gallus gallus, Gene Ontology annotations

The irregular network of unit membranes, visible only by electron microscopy, that occurs in the cytoplasm of many eukaryotic cells. The membranes form a complex meshwork of tubular channels, which are often expanded into slitlike cavities called cisternae. The ER takes two forms, rough (or granular), with ribosomes adhering to the outer surface, and smooth (with no ribosomes attached).

Identifier: GO:0005783
Synonyms: ER
Parent terms: is a intracellular membrane-bounded organelle; part of cytoplasm; part of endomembrane system
Child terms with annotated genes: endoplasmic reticulum lumen (64); smooth endoplasmic reticulum (10); rough endoplasmic reticulum (41); sarcoplasmic reticulum (46); endoplasmic reticulum quality control compartment (13); endoplasmic reticulum exit site (21); perinuclear endoplasmic reticulum (10); endoplasmic reticulum subcompartment (709); endoplasmic reticulum protein-containing complex (90)
Aspect: cellular component
Further genes annotated only to more specific terms: 455
Evidence codes: EXP inferred from experiment; IBA biological aspect of ancestor; IDA direct assay; IEA electronic annotation; ISS sequence or structural similarity

Genes annotated directly (40):
- P3H1 (prolyl 3-hydroxylase 1): is active in, IBA | located in, IDA PMID:15044469; IEA
- AGR2 (anterior gradient 2, protein disulphide isomerase family member): is active in, IBA; IEA | located in, IEA
- METTL9 (methyltransferase like 9): is active in, IBA; IEA; ISS | located in, ISS; IEA
- CTTN (cortactin): located in, EXP PMID:1922035; IEA
- MESDC2 (mesoderm development candidate 2): is active in, IEA | located in, IEA; ISS
- UVRAG (UV radiation resistance associated): part of, IEA
- ADPGK (ADP dependent glucokinase): is active in, IBA | part of, IEA
- CYBC1 (cytochrome b-245 chaperone 1): is active in, IEA | located in, IEA
- FOS (Fos proto-oncogene, AP-1 transcription factor subunit): located in, IEA | part of, IEA
- TENM1 (teneurin transmembrane protein 1): located in, IDA PMID:15777793; IEA
- ANKRD13C (ankyrin repeat domain 13C): colocalizes with, IBA
- FUT11 (fucosyltransferase 11): is active in, IEA; ISS
- H6PD (hexose-6-phosphate dehydrogenase (glucose 1-dehydrogenase)): is active in, IBA; IEA
- FUT10 (fucosyltransferase 10): is active in, IEA; ISS
- GPAT3 (glycerol-3-phosphate acyltransferase 3): is active in, IBA | located in, ISS
- UBIAD1 (UbiA prenyltransferase domain containing 1): is active in, IBA | located in, ISS
- MAPKAP1 (mitogen-activated protein kinase associated protein 1): is active in, ISS; IEA
- DISP3 (dispatched RND transporter family member 3): located in, IDA PMID:19179482
- SLC35B4 (solute carrier family 35 member B4): part of, IEA
- ENTPD5 (ectonucleoside triphosphate diphosphohydrolase 5): located in, ISS; IEA | part of, ISS
- POMGNT2 (protein O-linked mannose N-acetylglucosaminyltransferase 2 (beta 1,4-)): is active in, IBA | located in, ISS; IEA
- TOR1A (torsin family 1 member A): located in, IEA | part of, IEA
- UFSP2 (UFM1 specific peptidase 2): is active in, IBA; IEA | located in, IEA; ISS
- SAYSD1 (SAYSVFN motif domain containing 1): is active in, IBA; IEA
- OVAL (ovalbumin (SERPINB14)): located in, IDA PMID:6930851
- DNAJC3 (DnaJ heat shock protein family (Hsp40) member C3): located in, IEA; ISS | is active in, IBA
- CNR2 (cannabinoid receptor 2): part of, IEA
- A0A8V0XQY2: located in, IEA | part of, IEA
- WNT3A (Wnt family member 3A): located in, IDA PMID:17488271; IEA
- CYP19A1 (cytochrome P450 family 19 subfamily A member 1): is active in, IBA; IEA | located in, IEA
- LYZ (lysozyme): located in, IDA PMID:6930851
- TMEM97 (transmembrane protein 97): is active in, IBA; IEA
- DDOST (dolichyl-diphosphooligosaccharide--protein glycosyltransferase non-catalytic subunit): located in, EXP PMID:8175777; IEA
- RSAD2 (radical S-adenosyl methionine domain containing 2): is active in, IBA | located in, IEA | part of, IEA
- PCK1 (phosphoenolpyruvate carboxykinase 1): is active in, IEA | located in, IEA; ISS
- PDIA3 (protein disulfide isomerase family A member 3): is active in, IBA | located in, ISS; IEA
- SPINK7 (serine peptidase inhibitor, Kazal type 7 (putative)): located in, IDA PMID:6930851
- ERO1A (endoplasmic reticulum oxidoreductase 1 alpha): is active in, IEA | located in, IEA
- HSD17B3 (hydroxysteroid 17-beta dehydrogenase 3): is active in, IBA; IEA | located in, IEA
- TENM2 (teneurin transmembrane protein 2): located in, IDA PMID:10588872; IEA

Genes annotated directly: located in, IEA (437):
A0A1L1RT72, A0A8V0WZF8, A0A8V0X287, A0A8V0X4H2, A0A8V0X7J4, A0A8V0YFA7, A0A8V0Z537, A0A8V0ZBY8, A0A8V0ZI40, A0A8V0ZS95, A0A8V0ZVA9, A0A8V1A7Z6, A0A8V1AFT8, A0A8V1AFY1, A1CF, ABCA4, ABCB6, ACO1, ACSBG1, ADAMTS9, AGA, AGMO, AHSA1, AMBP, ANO9,
APOB, APP, AQP11, AQP5, ARB2A, ARL6IP1, ARMC10, ARSA, ARSD, ARSG, ARSH, ASB11, ATF6B, ATG2A, ATL2, ATP10A, ATP10B, ATP10D, ATP13A4, ATP2A2, ATP2A3, ATP8A1, ATP8B1, AUP1, B3GALNT2,
BACE1, BAK1, BCAP29, BCL2, BCL2L1, BECN1, BRSK1, CALR, CALR3, CAMLG, CANX, CAPN2, CAV1, CAV3, CCDC3, CCDC47, CCDC88A, CD74, CDS2, CEMIP, CERT1, CGRRF1, CHERP, CIB1, CLCC1,
CLEC14A, CLEC18, CLGN, CLN5, CLN6, CLPTM1L, CLU, CNPY3, COL1A2, COL26A1, COL6A1, COMT, CPED1, CPQ, CRABP2, CRAT, CREB3L1, CREB3L3, CREB3L4, CREG2, CRELD1, CRELD2, CTSZ, CUBN, DDRGK1,
DDX41, DERL1, DERL2, DERL3, DGAT2, DHCR24, DHCR7, DHH, DLG1, DNAJB12, DNAJB14, DNAJB9, DNAJC1, DNAJC10, DNAJC18, DNASE1L3, DNM1L, DPM1, DSE, DTNBP1, ECPAS, EDEM1, EDEM3, EHD4, ELOVL2,
ELOVL4, ELOVL5, ELOVL7, EMC1, EMC2, EMC6, EMC8, EMID1, ERAP1, ERLEC1, ERLIN1, ERLIN2, ERO1B, ESYT1, EXT1, EXTL3, FAIM2, FDFT1, FGB, FGFR3, FGFR4, FIBIN, FKBP10, FKBP14, FKBP7,
FKTN, FURIN, GBA2, GGH, GIGYF2, GIMAP8, GPER1, GPR37, GPR85, GPX7, GRAMD1B, GRIN2A, GSG1, HACD2, HACD4, HACE1, HADHB, HERPUD1, HM13, HS1BP3, HSD17B11, HSD17B13, HSD17B7, HSPA5, HTT,
HYAL3, HYOU1, ICMT, IKBIP, ITGA8, ITPKC, ITPR1, ITPR2, ITPR3, JAGN1, JMJD8, JPH1, JPH2, KCNG3, KCNQ1, KCTD17, KDR, KDSR, KTN1, LACC1, LARS, LNPK, LOC107050103, LOC107050773, LOC430766,
LRAT, LRP2, LRP5, LRP6, LRPAP1, LRRC59, LRRK2, LRRTM1, LRTOMT, LYPLA1, MAL, MAMDC2, MAP2K1, MARCHF2, METTL7A, MGST2, MINAR2, MLEC, MMP27, MOGAT1, MOGS, MOSPD2, MTMR9, MYDGF, MYLK2,
MYOC, NBAS, NBEAL1, NBEAL2, NCK1, NCSTN, NENF, NLRP3, NOTCH1, NPC1, NPLOC4, NSG1, OGN, ORMDL1, P2RY13, P4HA1, P4HA2, P4HA3, PACS2, PANX1, PARK2, PARP16, PCMTD2, PCSK9, PCYT1B,
PDCD6, PEF1, PEX16, PHEX, PHTF1, PHTF2, PIEZO1, PIGG, PIGN, PIGV, PIGZ, PINK1, PIP4K2C, PKD1, PKD2L1, PKHD1, PLA2G5, PLCD4, PLD3, PLD4, PLEKHF2, PLPP2, PMEL, POFUT2, POGLUT1,
PRKCA, PRKCE, PROC, PROM1, PSEN2, PSENEN, PSMG1, PTPN2, PTRF, PUM3, PXDN, RAB32, RAB3GAP1, RAP1GDS1, RAP1GDS1L, RAPGEF3, RASGRF2, RDH14, REEP2, RER1, RETREG1, RETREG2, RETREG3, RGMA, RINT1,
RNF128, RNF139, RNF19B, RPL10A, RPL13, RPL14, RPL21, RPL27A, RPL29, RPL5, RPL6, RPL8, RPL9, RPS16, RPS20, RPS24, RPS26, RPS27L, RPS3A, RPS6, RRBP1, RRS1, RTN1, RTN4R, SAMD8,
SARAF, SCARA3, SCD, SDF2, SDF2L1, SEC16A, SEC23A, SEC23B, SEC23IP, SEC31A, SEC61A1, SEC63, SEL1L, SELENOK, SELENOM, SERAC1, SGK1, SGPP2, SLC26A11, SLC27A2, SLC35B1, SLC35D1, SLC35D3, SMO, SMPD3,
SMPD4, SPCS3, SREBF2, SRP54, SRP72, SSR2, STAU1, STAU2, STBD1, STC2, STOM, STS, STT3B, STUB1, SULF1, SULF2, SV2A, TAP1, TAP2, TAPBPL, TBC1D20, TBXAS1, TECRL, TENM3, TENM4,
TEX264, TGM2, THADA, THBS1, THBS4, THY1, TMC6, TMCC2, TMCC3, TMCO1, TMEM117, TMEM120A, TMEM132A, TMEM173, TMEM199, TMEM50B, TMEM98, TMPRSS3, TMTC1, TMTC2, TMTC3, TOR1AIP2, TOR1B, TOR2A, TOR3A,
TPBG, TPD52, TPST2, TRAPPC2L, TRAPPC3, TRAPPC3L, TRAPPC4, TRAPPC5, TRAPPC6A, TRPM1, UBAC2, UBQLN1, UBQLN4, UFM1, UGT8, UNC93B1, USP25, VAPB, VASH1, VCP, VCPIP1, VHL, VKORC1L1, VRK2, VWF,
WFS1, WLS, WNT3, YIF1B, YIPF4, YIPF5, YIPF6, YKT6, YTHDC2, ZDHHC13, ZDHHC6, ZFYVE1

Genes annotated directly: is active in, IBA (81):
A0A8V0YJG8 ACBD6 ACSBG2 ACSL4 ACSL6 AGPAT1 AGPAT5 AGPAT5L ALG1 ALG10 ATP11C ATP2C1 ATP2C2 BNIP3 CASQ2 CERS4 CERS4L CERS5 CNPY2 COPG2 CWH43 EI24 FAF1 GOLT1A GOLT1B
HSDL1 KDELR2 KSR1 LOC100858962 LOC107048995 LOC424491 LPGAT1 LTC4S MAN1A1 MAN1A2 MAN1C1 MGAT4A MGAT4B MGST3 P3H3 PDIA2 PDILT PGAP1 PGRMC1 PIGL PIGP PIGW PLOD1 PLOD2 PNPLA6
POMT1 POMT2 PRR29 RAB19 RAB43 RNF149 SDF4 SERPINH1 SHISA2 SIGMAR1 SMIM14 SMPD2 SQLE SSR3 TEX2L TLCD3A TLCD3B TLCD4 TMED11 TMED6 TMED7 TMX3 TXNDC5 UGGT2 USO1
ZDHHC1 ZDHHC15 ZDHHC18 ZDHHC23 ZDHHC7 ZFAND2A

Genes annotated directly: is active in, IBA | located in, IEA (112):
- A0A8V0YBI2
- A0A8V0YI43
- ACER1 (alkaline ceramidase 1)
- ACSL1 (acyl-CoA synthetase long-chain family member 1)
- ACSL3 (acyl-CoA synthetase long chain family member 3)
- ACSL5 (acyl-CoA synthetase long-chain family member 5)
- AGPAT2 (1-acylglycerol-3-phosphate O-acyltransferase 2)
- AGPAT3 (1-acylglycerol-3-phosphate O-acyltransferase 3)
- AGR3 (anterior gradient 3, protein disulphide isomerase family member)
- AMFR (autocrine motility factor receptor)
- ANKLE2 (ankyrin repeat and LEM domain containing 2)
- ARV1 (ARV1 homolog, fatty acid homeostasis modulator)
- ASPH (aspartate beta-hydroxylase)
- ATP11A (ATPase phospholipid transporting 11A)
- ATP11B (ATPase phospholipid transporting 11B (putative))
- BNIP1 (BCL2 interacting protein 1)
- CAPNS2 (calpain small subunit 2)
- CDC50A (cell division cycle 50 P4-ATPase accessory subunit A)
- CDKAL1 (CDK5 regulatory subunit associated protein 1 like 1)
- CERS1 (ceramide synthase 1)
- CERS2 (ceramide synthase 2)
- CERS3 (ceramide synthase 3)
- CLN8 (ceroid-lipofuscinosis, neuronal 8)
- CRTAP (cartilage associated protein)
- CST7 (cystatin F)
- CYB5R4 (cytochrome b5 reductase 4)
- DHDDS (dehydrodolichyl diphosphate synthase subunit)
- EDEM2 (ER degradation enhancing alpha-mannosidase like protein 2)
- ERGIC1 (endoplasmic reticulum-golgi intermediate compartment 1)
- ERGIC2 (ERGIC and golgi 2)
- ERGIC3 (ERGIC and golgi 3)
- ERN1 (endoplasmic reticulum to nucleus signaling 1)
- ERN2 (endoplasmic reticulum to nucleus signaling 2)
- ERP29 (endoplasmic reticulum protein 29)
- FA2H (fatty acid 2-hydroxylase)
- FAF2 (Fas associated factor family member 2)
- FICD (FIC domain containing)
- FKBP9 (FK506 binding protein 9)
- G6PC (glucose-6-phosphatase catalytic subunit)
- G6PC2 (glucose-6-phosphatase catalytic subunit 2)
- G6PC3 (glucose-6-phosphatase catalytic subunit 3)
- GPAT4 (glycerol-3-phosphate acyltransferase 4)
- HHAT (hedgehog acyltransferase)
- HHATL (hedgehog acyltransferase-like)
- HMOX1 (heme oxygenase 1)
- HSD17B12 (hydroxysteroid (17-beta) dehydrogenase 12)
- INPP5K (inositol polyphosphate-5-phosphatase K)
- INSIG1 (insulin induced gene 1)
- INSIG2 (insulin induced gene 2)
- KDELR3 (KDEL endoplasmic reticulum protein retention receptor 3)
- KLHL14 (kelch like family member 14)
- LOC100858626 (AN1-type zinc finger protein 2B-like)
- LOC107050717 (calumenin-like)
- LPCAT1 (lysophosphatidylcholine acyltransferase 1)
- MAN1B1 (mannosidase alpha class 1B member 1)
- MLC1 (megalencephalic leukoencephalopathy with subcortical cysts 1)
- MTTPL (microsomal triglyceride transfer protein-like)
- NECAB3 (N-terminal EF-hand calcium binding protein 3)
- NSDHL (NAD(P) dependent steroid dehydrogenase-like)
- P3H4 (prolyl 3-hydroxylase family member 4 (inactive))
- PDIA4 (protein disulfide isomerase family A member 4)
- PDIA6 (protein disulfide isomerase family A member 6)
- PEMT (phosphatidylethanolamine N-methyltransferase)
- PLA2G4A (phospholipase A2 group IVA)
- PNLDC1 (PARN like, ribonuclease domain containing 1)
- PNPLA7 (patatin like phospholipase domain containing 7)
- PTPN1 (protein tyrosine phosphatase non-receptor type 1)
- RCN1 (reticulocalbin 1)
- RCN2 (reticulocalbin 2)
- RHBDD1 (rhomboid domain containing 1)
- RIC3 (RIC3 acetylcholine receptor chaperone)
- RNF103 (ring finger protein 103)
- RNF5 (ring finger protein 5)
- RNFT1 (ring finger protein, transmembrane 1)
- SERP1 (stress associated endoplasmic reticulum protein 1)
- SEZ6 (seizure related 6 homolog)
- SEZ6L (seizure related 6 homolog like)
- SGPL1 (sphingosine-1-phosphate lyase 1)
- SIL1 (SIL1 nucleotide exchange factor)
- SLC30A1 (solute carrier family 30 member 1)
- SLC30A9 (solute carrier family 30 member 9)
- SPTLC1 (serine palmitoyltransferase long chain base subunit 1)
- SRD5A3 (steroid 5 alpha-reductase 3)
- STIM1 (stromal interaction molecule 1)
- STIM2 (stromal interaction molecule 2)
- STX18 (syntaxin 18)
- SUMF1 (sulfatase modifying factor 1)
- SURF4 (surfeit 4)
- TBL2 (transducin (beta)-like 2)
- TMED10 (transmembrane p24 trafficking protein 10)
- TMED2 (transmembrane p24 trafficking protein 2)
- TMED3 (transmembrane p24 trafficking protein 3)
- TMEM129 (transmembrane protein 129)
- TMEM203 (transmembrane protein 203)
- TMEM214 (transmembrane protein 214)
- TMEM259 (transmembrane protein 259)
- TMF1 (TATA element modulatory factor 1)
- TMTC4 (transmembrane and tetratricopeptide repeat containing 4)
- TXNDC12 (thioredoxin domain containing 12)
- UBE2G2 (ubiquitin conjugating enzyme E2 G2)
- UBE2J2 (ubiquitin conjugating enzyme E2 J2)
- UBXN2A (UBX domain protein 2A)
- UBXN4 (UBX domain protein 4)
- UGGT1 (UDP-glucose glycoprotein glucosyltransferase 1)
- UGT8L (UDP glycosyltransferase 8 like)
- VMP1 (vacuole membrane protein 1)
- ZDHHC12 (zinc finger DHHC-type containing 12)
- ZDHHC14 (zinc finger DHHC-type containing 14)
- ZDHHC2 (zinc finger DHHC-type containing 2)
- ZDHHC22 (zinc finger DHHC-type containing 22)
- ZDHHC4 (zinc finger DHHC-type containing 4)
- ZDHHC9 (zinc finger DHHC-type containing 9)

Genes annotated directly: located in, IEA; ISS (19):
- ATG4B (autophagy related 4B cysteine peptidase)
- CNBP (CCHC-type zinc finger nucleic acid binding protein)
- DBI (diazepam binding inhibitor, acyl-CoA binding protein)
- ELOVL6 (ELOVL fatty acid elongase 6)
- HACD3 (3-hydroxyacyl-CoA dehydratase 3)
- LDAH (lipid droplet associated hydrolase)
- LOXL2 (lysyl oxidase like 2)
- LSG1 (large 60S subunit nuclear export GTPase 1)
- MAGT1 (magnesium transporter 1)
- MARCHF5 (membrane associated ring-CH-type finger 5)
- PARK7 (Parkinsonism associated deglycase)
- PSEN1 (presenilin 1)
- RPN2 (ribophorin II)
- SHH (sonic hedgehog)
- SORL1 (sortilin related receptor 1)
- TMEM258 (transmembrane protein 258)
- UBXN2B (UBX domain protein 2B)
- UFL1 (UFM1 specific ligase 1)
- ZFYVE27 (zinc finger FYVE-type containing 27)

Genes annotated directly: is active in, IBA | located in, IEA; ISS (4):
HSP90B1, LCLAT1, P3H2, P4HB

Genes annotated directly: is active in, IEA (17):
- CYP17A1 (cytochrome P450 family 17 subfamily A member 1)
- PPP1CA (protein phosphatase 1 catalytic subunit alpha)
- MTOR (mechanistic target of rapamycin)
- A0A8V0ZS28
- YWHAE (tyrosine 3-monooxygenase/tryptophan 5-monooxygenase activation protein epsilon)
- TMX4 (thioredoxin related transmembrane protein 4)
- PDCL2 (phosducin like 2)
- STEEP1 (STING1 ER exit protein 1)
- TAB1 (TGF-beta activated kinase 1 (MAP3K7) binding protein 1)
- ACAT1 (acetyl-CoA acetyltransferase 1)
- LPIN1 (lipin 1)
- TGDS (TDP-glucose 4,6-dehydratase)
- TAB3 (TGF-beta activated kinase 1/MAP3K7 binding protein 3)
- GUSB (glucuronidase beta)
- SPG11 (vesicle trafficking associated, spatacsin)
- VPS13A (vacuolar protein sorting 13 homolog A)
- EIF2AK3 (eukaryotic translation initiation factor 2 alpha kinase 3)

Genes annotated directly: colocalizes with, IEA (5):
EEF1B2, LEMD2, A0A8V0X0T8, SPAST, EEF1D

Genes annotated directly: located in, ISS; IEA (9):
- GLUD2 (glutamate dehydrogenase 2)
- SCP2 (sterol carrier protein 2)
- CHRNA3 (cholinergic receptor nicotinic alpha 3 subunit)
- OLFM1 (olfactomedin 1)
- RNF13 (ring finger protein 13)
- NT5C3A (5'-nucleotidase, cytosolic IIIA)
- SELENOT (selenoprotein T)
- CDS1 (CDP-diacylglycerol synthase 1)
- CHP1 (calcineurin like EF-hand protein 1)

Genes annotated directly: located in, ISS (4):
ATP1A3, ORMDL2, ATP2A1, TRIM59
